# MP_INCREASED_MUSCLE_RELAXATION

Organism: Mus musculus
Source: MSigDB 2026.2.Mm, Mammalian Phenotype Ontology

greater than the normal ability of the muscle to lengthen following contractions or increase in the ability of the muscle to lengthen following contractions

Members (5):
Kcne4, Kcnma1, Olr1, Rxrg, Scn4a

Exact source: MP:0004037
